# GOBP_INHIBITORY_POSTSYNAPTIC_POTENTIAL

Organism: Mus musculus
Source: MSigDB 2026.2.Mm, GO biological process

inhibitory postsynaptic potential

Members (30):
- Pnoc (prepronociceptin)
- Drd4 (dopamine receptor D4)
- Glra1 (glycine receptor, alpha 1 subunit)
- Abat (4-aminobutyrate aminotransferase)
- Sv2a (synaptic vesicle glycoprotein 2a)
- Chrna4 (cholinergic receptor, nicotinic, alpha polypeptide 4)
- Adora2a (adenosine A2a receptor)
- Ntsr1 (neurotensin receptor 1)
- Adrb1 (adrenergic receptor, beta 1)
- Insyn2a (inhibitory synaptic factor 2A)
- Insyn1 (inhibitory synaptic factor 1)
- Grik1 (glutamate receptor, ionotropic, kainate 1)
- Gabrb3 (GABRB3, gamma-aminobutyric acid type A receptor subunit beta 3)
- Syt1 (synaptotagmin I)
- Bdnf (brain derived neurotrophic factor)
- Grik2 (glutamate receptor, ionotropic, kainate 2 (beta 2))
- Crh (corticotropin releasing hormone)
- Grin2b (glutamate receptor, ionotropic, NMDA2B (epsilon 2))
- Dbn1 (drebrin 1)
- Npas4 (neuronal PAS domain protein 4)
- Rims2 (regulating synaptic membrane exocytosis 2)
- Unc13b (unc-13 homolog B)
- Rims1 (regulating synaptic membrane exocytosis 1)
- Nlgn3 (neuroligin 3)
- Grin2a (glutamate receptor, ionotropic, NMDA2A (epsilon 1))
- Cx3cl1 (C-X3-C motif chemokine ligand 1)
- Nlgn2 (neuroligin 2)
- Igsf9b (immunoglobulin superfamily, member 9B)
- Chrna2 (cholinergic receptor nicotinic alpha 2 subunit)
- Elovl4 (ELOVL fatty acid elongase 4)

Exact source: GO:0060080
